ADD2
Homo sapiens, Harmonizome dataset Pathway Commons Protein-Protein Interactions

adducin 2 (beta). Adducins are heteromeric proteins composed of different subunits referred to as adducin alpha, beta and gamma. The three subunits are encoded by distinct genes and belong to a family of membrane skeletal proteins involved in the assembly of spectrin-actin network in erythrocytes and at sites of cell-cell contact in epithelial tissues. While adducins alpha and gamma are ubiquitously expressed, the expression of adducin beta is restricted to brain and hematopoietic tissues. Adducin, originally purified from human erythrocytes, was found to be a heterodimer of adducins alpha and beta. Polymorphisms resulting in amino acid substitutions in these two subunits have been associated with the regulation of blood pressure in an animal model of hypertension. Heterodimers consisting of alpha and gamma subunits have also been described. Structurally, each subunit is comprised of two distinct domains. The amino-terminal region is protease resistant and globular in shape, while the carboxy-terminal region is protease sensitive. The latter contains multiple phosphorylation sites for protein kinase C, the binding site for calmodulin, and is required for association with spectrin and actin. Alternatively spliced transcript variants have been described. [provided by RefSeq, Jun 2010] (NCBI Entrez Gene Database, 119)

Link: http://www.ncbi.nlm.nih.gov/gene/119
Set type: interacting protein
Association: protein-protein associations from low-throughput or high-throughput protein-protein interaction data
Measurement: association by data aggregation

Genes (15):
- ADD1 (adducin 1)
- APP (amyloid beta precursor protein)
- CALM1 (calmodulin 1)
- CDK5 (cyclin dependent kinase 5)
- CHEK1 (checkpoint kinase 1)
- FYN (FYN proto-oncogene, Src family tyrosine kinase)
- GSK3B (glycogen synthase kinase 3 beta)
- HNF4A (hepatocyte nuclear factor 4 alpha)
- PRKACA (protein kinase cAMP-activated catalytic subunit alpha)
- PRKCA (protein kinase C alpha)
- PRKCD (protein kinase C delta)
- PRKCZ (protein kinase C zeta)
- PTPRZ1 (protein tyrosine phosphatase receptor type Z1)
- RPH3A (rabphilin 3A)
- UBC (ubiquitin C)
